Term: synovial cell
Species: Sus scrofa
Database: TISSUES (Jensen lab), knowledge channel; confidence from 1 to 5
Description: Fibroblast-like cells that form 1-6 epithelioid layers in the synovial membrane of joints; believed to contribute proteoglycans and hyaluronate to the synovial fluid.
Identifier: BTO:0003652
Parent terms: part of synovium
Aspect: BrendaTissueOBO

Genes annotated directly (1):
- MMP1 (matrix metallopeptidase 1): confidence 4, UniProtKB-RC
